Disease: familial hypercholanemia 3
Species: Xenopus laevis
Database: Alliance of Genome Resources disease annotations
Description: A steroid inherited metabolic disorder characterized by onset of symptoms, including jaundice and failure to thrive, in early infancy that has material basis in homozygous or compound heterozygous mutation in the BAAT gene on chromosome 9q31.
Identifier: DOID:0061180
Synonyms: BAAT-RELATED CONDITION; BACD1; BILE ACID CONJUGATION DEFECT 1; FHCA3; Hypercholanemia, familial 3
Parent terms: is a autosomal recessive disease; is a Avitaminosis; is a Familial Hypercholanemia
Evidence codes: IEA electronic annotation

Associated genes (1):
- baat.S (bile acid-CoA:amino acid N-acyltransferase S homeolog): implicated via orthology, IEA based on BAAT (Hsa)
